Term: ectoderm
Species: Homo sapiens
Database: TISSUES (Jensen lab), knowledge channel; confidence from 1 to 5
Description: The outer of the three germ layers of the embryo (the other two being mesoderm and endoderm). Ectoderm gives rise to epidermis and neural tissue.
Identifier: BTO:0000315
Parent terms: is a germ layer
Child terms with annotated genes: neuroepithelium (10)
Aspect: BrendaTissueOBO

Genes annotated directly: confidence 4, UniProtKB-RC (10):
ABCB6, CGN, CNKSR1, KCNMB2, NET1, PDLIM7, PPP4R1, SLC4A7, SOX11, TADA1
